Organism: Rattus norvegicus
Source: miEAA, GO Annotations indirect mature

microRNAs (2):
rno-miR-494-3p, rno-miR-99a-5p

microRNA set: BMP receptor activity (GO:0098821)
